# keratohyalin granule

Organism: Macaca mulatta
Source: Gene Ontology annotations
Aspect: cellular component
Evidence codes: IBA biological aspect of ancestor

A cytoplasmic, non-membrane bound granule of, at least, keratinocyte. Associated to keratin intermediate filaments and partially crosslinked to the cell envelope.

Genes annotated directly (1):
- A0A5F8A465: is active in, IBA

Identifier: GO:0036457
Parent terms: is a cellular anatomical structure; part of cytoplasm
